Phenotype: UV resistance: increased
Species: Saccharomyces cerevisiae S288C
Database: Saccharomyces Genome Database phenotype annotations
Description: The level of resistance to ultraviolet radiation.

Genes whose perturbation gives this phenotype (36):
- ANY1 (Any1p): null, homozygous diploid, competitive growth, UV irradiation (288 J/cm2) PMID:16738548
- ATE1 (arginyltransferase): null, classical genetics, UV irradiation (100J/m2), significant increase in resistance to 254 nm UV-C light PMID:27685622
- CVM2 (Cvm2p): null, homozygous diploid, competitive growth, UV irradiation (288 J/cm2) PMID:16738548
- DUG2 (glutamine amidotransferase subunit DUG2): overexpression, systematic mutation set, UV (80J/m2), abrogates toxicity PMID:27693355
- FUN30 (DNA-dependent ATPase FUN30): null, classical genetics, increased resistance to UV light; 3-fold PMID:8144453
- GLC8 (PP1-complex regulatory subunit GLC8): overexpression, systematic mutation set, UV (80J/m2), abrogates toxicity PMID:27693355
- GNP1 (glutamine permease GNP1): overexpression, systematic mutation set, UV (80J/m2), abrogates toxicity PMID:27693355
- GPI14 (glycosylphosphatidylinositol-alpha 1,4 mannosyltransferase I): overexpression, systematic mutation set, UV (80J/m2), abrogates toxicity PMID:27693355
- HIM1 (Him1p): null, classical genetics, UV (100J/m2) PMID:33128582
- HXT2 (hexose transporter HXT2): null, homozygous diploid, competitive growth, UV irradiation (288 J/cm2) PMID:16738548
- IXR1 (DNA-binding transcription repressor IXR1): null, classical genetics PMID:20734765
- KEL3 (Kel3p): overexpression, systematic mutation set, UV (80J/m2), abrogates toxicity PMID:27693355
- MOH1 (Moh1p): null, classical genetics, UV irradiation (180J/m2) PMID:28173693
- MRPL10 (mitochondrial 54S ribosomal protein uL15m MRPL10): overexpression, systematic mutation set, UV (80J/m2), abrogates toxicity PMID:27693355
- PCL9 (Pcl9p): overexpression, systematic mutation set, UV (80J/m2), abrogates toxicity PMID:27693355
- PIL1 (lipid-binding protein PIL1): reduction of function, systematic mutation set PMID:34663920
- RAD18 (E3 ubiquitin-protein ligase RAD18): overexpression, classical genetics, Overexpression of RAD18 in wild-type cells significantly improved their UV resistance at high UV lig PMID:8898388
- RAD3 (TFIIH/NER complex ATP-dependent 5'-3' DNA helicase subunit RAD3): overexpression, classical genetics PMID:3023877
- RAD55 (putative DNA-dependent ATPase RAD55): reduction of function, systematic mutation set PMID:34663920
- REC102 (Rec102p): null, homozygous diploid, competitive growth, UV irradiation (288 J/cm2) PMID:16738548
- RFX1 (Rfx1p): null, homozygous diploid, increase in survival relative to wildtype 24 hours after irradiation with 15 J/cm2 PMID:19252121
- RNR1 (ribonucleotide-diphosphate reductase subunit RNR1): reduction of function, classical genetics, UV (120J/m2) PMID:12581528
- RPA43 (DNA-directed RNA polymerase I subunit RPA43): reduction of function, systematic mutation set PMID:34663920
- RPC53 (DNA-directed RNA polymerase III subunit C53): reduction of function, systematic mutation set PMID:34663920
- SNI445 (ribosome assembly factor SNI445): overexpression, systematic mutation set, UV (80J/m2), abrogates toxicity PMID:27693355
- SPE2 (adenosylmethionine decarboxylase SPE2): null, homozygous diploid, competitive growth, UV irradiation (288 J/cm2) PMID:16738548
- SRS2 (DNA helicase SRS2): reduction of function, classical genetics, UV (60J/m2) PMID:31142613
- UBC7 (E2 ubiquitin-conjugating protein UBC7): null, homozygous diploid, competitive growth, UV irradiation (288 J/cm2) PMID:16738548
- UPA1 (putative methyltransferase): overexpression, systematic mutation set, UV (80J/m2), abrogates toxicity PMID:27693355
- VPS21 (Rab family GTPase VPS21): overexpression, systematic mutation set, UV (80J/m2), abrogates toxicity PMID:27693355
- VPS74 (Vps74p): reduction of function, systematic mutation set PMID:34663920
- YGR017W (uncharacterized protein): overexpression, systematic mutation set, UV (80J/m2), abrogates toxicity PMID:27693355
- YJR115W (uncharacterized protein): overexpression, systematic mutation set, UV (80J/m2), abrogates toxicity PMID:27693355
- YKE4 (Zn(2+) transporter YKE4): overexpression, systematic mutation set, UV (80J/m2), abrogates toxicity PMID:27693355
- YML034C-A: null, homozygous diploid, competitive growth, UV irradiation (288 J/cm2) PMID:16738548
- YTA6 (putative AAA family ATPase YTA6): overexpression, systematic mutation set, UV (80J/m2), abrogates toxicity PMID:27693355
